Phenotype: increased osteosarcoma incidence
Species: Mus musculus
Database: Mouse Genome Informatics, Mammalian Phenotype annotations of single-gene genotypes
Description: greater than the expected number of a malignant neoplasm derived form mesenchymal stem cells, osteoblasts or osteocytes, occurring in a specific population in a given time period; osteosarcoma is a highly invasive and destructive tumor rising in the skeleton with osteoid and immature woven bone
Identifier: MP:0003789
Parent terms: is a increased sarcoma incidence; is a increased skeletal tumor incidence

Genes whose perturbation gives this phenotype (13):
- Apc (APC, WNT signaling pathway regulator): Apc<M1Tno>/Apc<+> PMID:23551873
- Cdkn2a (cyclin dependent kinase inhibitor 2A): Cdkn2a<tm1Nesh>/Cdkn2a<tm1Nesh> PMID:14724566; Cdkn2a<tm2.1Rdp>/Cdkn2a<tm2.1Rdp> PMID:14724566
- Mad1l1 (MAD1 mitotic arrest deficient 1-like 1): Mad1l1<tm1.1Ktj>/Mad1l1<+> PMID:17210695
- Msh2 (mutS homolog 2): Msh2<tm1Htr>/Msh2<+> PMID:9443401
- Nf2 (neurofibromin 2): Nf2<tm1Tyj>/Nf2<+> PMID:9553042; Nf2<tm1Gth>/Nf2<+> PMID:10887156; Nf2<tm2.1Gth>/Nf2<+> PMID:10887156
- Prdx1 (peroxiredoxin 1): Prdx1<tm1Rave>/Prdx1<+> PMID:12891360
- Prkar1a (protein kinase, cAMP dependent regulatory, type I, alpha): Prkar1a<tm1.1Lsk>/Prkar1a<+> PMID:20421483
- Ptprz1 (protein tyrosine phosphatase receptor type Z, polypeptide 1): Ptprz1<tm1Schl>/Ptprz1<tm1Schl> PMID:26360410
- Sav1 (salvador family WW domain containing 1): Sav1<tm1Dlim>/Sav1<+> PMID:20404163
- Smarca4 (SWI/SNF related, matrix associated, actin dependent regulator of chromatin, subfamily a, member 4): Smarca4<tm1Mag>/Smarca4<+> PMID:17637742
- Trp53 (transformation related protein 53): Trp53<tm1Brd>/Trp53<tm1Brd> PMID:9861017; Trp53<tm1Brd>/Trp53<tm1Brd> PMID:1552940; Trp53<tm1Brd>/Trp53<+> PMID:11780111; 10 more
- Wif1 (Wnt inhibitory factor 1): Wif1<tm1Dmth>/Wif1<tm1Dmth> PMID:19307728
- Wwox (WW domain-containing oxidoreductase): Wwox<tm1Ria>/Wwox<tm1Ria> PMID:17360458
